SAMD11 (Homo sapiens): relations recorded in MSigDB transcription factor motif sets

SAMD11 has its expression controlled by CRX; FOXF2; GATA1; HNF1A; HOXA9; MAZ; MECOM; MEIS1; PDX1; POU3F2.